Organism: Nakaseomyces glabratus CBS 138
Source: Gene Ontology annotations
Aspect: molecular function
Evidence codes: IEA electronic annotation

Genes annotated directly (1):
- CAGL0J04114g: enables, IEA

GO term: ATP:ADP antiporter activity
Catalysis of the reaction: ATP(out) + ADP(in) = ATP(in) + ADP(out).
Identifier: GO:0005471
Synonyms: adenine nucleotide translocase; ADP/ATP carrier protein; ADP/ATP translocase; ATP/ADP exchange; ATP/ADP exchanger
Parent terms: is a ATP transmembrane transporter activity; is a ADP transmembrane transporter activity; is a antiporter activity
